RGPD3
Homo sapiens, Harmonizome dataset NURSA Protein-Protein Interactions

RANBP2-like and GRIP domain containing 3. This gene is located in a cluster of Ran-binding protein related genes on chromosome 2 which arose through duplication in primates. The encoded protein contains an N-terminal TPR (tetratricopeptide repeat) domain, two Ran-binding domains, and a C-terminal GRIP domain (golgin-97, RanBP2alpha, Imh1p and p230/golgin-245) domain. [provided by RefSeq, Sep 2011] (NCBI Entrez Gene Database, 653489)

Link: http://www.ncbi.nlm.nih.gov/gene/653489
Set type: interacting protein
Association: protein-protein associations by co-occurrence of proteins in complexes recovered using IP-MS
Measurement: protein complex by immuno-precipitation followed by mass spectrometry

Genes (1):
- RANBP2 (RAN binding protein 2)
